Disease: Thin rib
Species: Homo sapiens
Database: DisGeNET, all sources
UMLS: C0426818
Class: Finding

Score 0.1 to 0.3 (42):
ACTA1, BIN1, SERPINH1, CHRNA1, CHRND, CHRNG, COL2A1, COL11A1, DNM2, LIFR, LMNA, MTM1, MUSK, MYF6, NEB, ORC1, PPP3CA, RYR1, SKI, SOX9, TBCE, WNT1, CUL7, SEC24D, HDAC6,
MAMLD1, ZMPSTE24, KLHL41, POLR3A, EXOC6B, OBSL1, RTTN, TRPV6, TENT5A, LMOD3, FAM111A, P3H1, MTMR14, CCDC8, KLC4, SCARF2, KLHL40
